# [2Fe-2S] cluster assembly

Organism: Candida albicans SC5314
Source: Gene Ontology annotations
Aspect: biological process
Evidence codes: IBA biological aspect of ancestor; IEA electronic annotation

The incorporation of two iron atoms and two sulfur atoms into an iron-sulfur cluster.

Genes annotated directly (3):
- CAALFM_C107630WA (monothiol glutaredoxin): acts upstream of or within, IEA
- ISU1 (iron-binding protein): acts upstream of or within, IEA
- CAALFM_C200290WA (J-type chaperone): acts upstream of or within, IEA | involved in, IBA

Identifier: GO:0044571
Synonyms: 2Fe-2S cluster assembly
Parent terms: is a iron-sulfur cluster assembly
